# intellectual disability (part 1 of 3)

Organism: Homo sapiens
Source: Rat Genome Database disease ontology annotations
Further genes annotated only to more specific terms: 556
Evidence codes: EXP inferred from experiment; IAGP association of genotype and phenotype; IDA direct assay; ISO sequence orthology; ISS sequence or structural similarity

A specific developmental disorder that involves significant limitations both in mental functioning and in adaptive behavior such as communicating, taking care of him or herself, and social skills.

Genes annotated directly (1094):
- AASS: IAGP from ClinVar PMID:25741868
- ABCC9: IAGP from ClinVar; IAGP from ClinVar PMID:22608503
- ACAD8 (acyl-CoA dehydrogenase family member 8): IAGP from ClinVar PMID:25741868
- ACADM: IAGP from ClinVar PMID:11346377
- ACBD6: EXP from CTD PMID:21937992; IAGP from ClinVar PMID:25741868
- ACSL4: IAGP from ClinVar PMID:10854107; IAGP PMID:11889465; IAGP from ClinVar PMID:25741868
- ACTB: IAGP from ClinVar; IAGP from ClinVar PMID:22366783; IAGP from ClinVar PMID:25741868; 1 more
- ACTG1: IAGP from ClinVar PMID:25741868
- ACTL6A: IAGP from ClinVar PMID:25741868
- ACTL6B: IAGP from ClinVar PMID:25741868
- ACTR2: IAGP from ClinVar PMID:25741868
- ACVRL1: IAGP from ClinVar PMID:10767348
- ADAR: IAGP from ClinVar; IAGP from ClinVar PMID:19060901; IAGP from ClinVar PMID:25741868; 1 more
- ADCY5: IAGP from ClinVar PMID:11310626
- ADGRB1 (adhesion G protein-coupled receptor B1): IAGP from ClinVar PMID:25741868
- ADGRG1: IAGP from ClinVar PMID:15044805; IAGP from ClinVar PMID:18414213
- ADK (adenosine kinase): EXP from CTD PMID:21937992; IAGP from ClinVar PMID:25741868
- ADNP: IAGP from ClinVar; IAGP from ClinVar PMID:18414213; IAGP from ClinVar PMID:24531329; 2 more
- ADRA2B: EXP from CTD PMID:21937992
- ADSL: IAGP from ClinVar PMID:25741868
- AFF2: IAGP from ClinVar; IAGP from ClinVar PMID:25741868
- AFF3: IAGP from ClinVar; IAGP from ClinVar PMID:25741868
- AFF4: IAGP from ClinVar PMID:25730767
- AFG2A: IAGP from ClinVar; IAGP from ClinVar PMID:25741868
- AFG3L2: IAGP from ClinVar PMID:25741868; IAGP from ClinVar PMID:32219868
- AGA: IAGP from ClinVar; IAGP from ClinVar PMID:25741868
- AGO1: IAGP from ClinVar; IAGP from ClinVar PMID:25356899; IAGP from ClinVar PMID:25741868
- AGO2 (argonaute RISC catalytic component 2): IAGP from ClinVar PMID:25741868
- AGTR2 (angiotensin II receptor type 2): IAGP PMID:12089445; IDA PMID:12089445
- AHCY: IAGP from ClinVar PMID:25741868
- AHDC1: IAGP from ClinVar; IAGP from ClinVar PMID:24791903; IAGP from ClinVar PMID:25741868
- AHI1: EXP from CTD PMID:21937992; IAGP from ClinVar PMID:16453322; IAGP from ClinVar PMID:25741868; 1 more
- ALDH18A1: IAGP from ClinVar PMID:25741868; IAGP from ClinVar PMID:28492532
- ALDH4A1: IAGP from ClinVar PMID:25741868
- ALDH5A1: EXP from CTD PMID:23825041; IAGP from ClinVar PMID:25741868; IAGP from ClinVar PMID:28492532
- ALDH7A1 (aldehyde dehydrogenase 7 family member A1): IAGP from ClinVar PMID:19142996; IAGP from ClinVar PMID:25741868
- ALG1: IAGP from ClinVar PMID:25741868
- ALG13: IAGP from ClinVar; IAGP from ClinVar PMID:25741868
- ALG3: IAGP from ClinVar; IAGP from ClinVar PMID:25741868; IAGP from ClinVar PMID:28492532
- ALG6: IAGP from ClinVar PMID:25741868
- ALG8: IAGP from ClinVar PMID:25741868
- ALMS1: IAGP from ClinVar PMID:11941369; IAGP from ClinVar PMID:17594715
- ALOXE3: IAGP from ClinVar PMID:16116617
- ALS2: IAGP from ClinVar PMID:25741868
- ALX4 (ALX homeobox 4): IAGP from ClinVar PMID:19692347
- AMBN: IAGP from ClinVar PMID:25741868
- AMER1: IAGP from ClinVar PMID:19079258; IAGP from ClinVar PMID:25741868
- AMPD2: IAGP from ClinVar PMID:25741868
- ANGPT2: IAGP from ClinVar PMID:25741868
- ANGPTL3: IAGP from ClinVar PMID:25741868
- ANK2: IAGP from ClinVar; IAGP from ClinVar PMID:23396983; IAGP from ClinVar PMID:25351510; 1 more
- ANK3: IAGP from ClinVar PMID:25741868
- ANKH: IAGP from ClinVar PMID:25741868
- ANKLE2 (ankyrin repeat and LEM domain containing 2): IAGP from ClinVar PMID:25259927; IAGP from ClinVar PMID:25741868
- ANKRD11: IAGP from ClinVar; IAGP from ClinVar PMID:17576681; IAGP from ClinVar PMID:18414213; 4 more
- AP1S2 (adaptor related protein complex 1 subunit sigma 2): IAGP from ClinVar; IAGP from ClinVar PMID:17186471
- AP2M1: IAGP from ClinVar PMID:25741868
- AP3B1: IAGP from ClinVar PMID:25741868
- AP4E1: EXP from CTD PMID:21937992
- AP4M1: EXP from CTD PMID:21937992; IAGP from ClinVar PMID:18414213; IAGP from ClinVar PMID:24700674; 1 more
- AP4S1: IAGP from ClinVar PMID:16199547
- APC: EXP from CTD PMID:8071957
- ARF3: IAGP from ClinVar PMID:25741868
- ARF6: IAGP from ClinVar PMID:25741868
- ARFGEF1: IAGP from ClinVar PMID:25741868
- ARFGEF2: IAGP from ClinVar PMID:25741868
- ARHGEF6: IAGP from ClinVar PMID:25741868 | susceptibility, IAGP PMID:11017088
- ARHGEF9: IAGP from ClinVar; IAGP from ClinVar PMID:25741868; IAGP from ClinVar PMID:28492532
- ARID1A: IAGP from ClinVar; IAGP from ClinVar PMID:25168959; IAGP from ClinVar PMID:25741868; 1 more
- ARID1B: IAGP from ClinVar; IAGP from ClinVar PMID:15057123; IAGP from ClinVar PMID:17576681; 8 more
- ARID2: IAGP from ClinVar; IAGP from ClinVar PMID:25741868
- ARL14EP: EXP from CTD PMID:21937992
- ARMC9: IAGP from ClinVar PMID:25741868
- ARSA: IAGP from ClinVar PMID:11777924
- ARVCF: IAGP from ClinVar PMID:25741868
- ARX: IAGP from ClinVar; IAGP from ClinVar PMID:25741868
- ASCC3: EXP from CTD PMID:21937992
- ASCL1: EXP from CTD PMID:21937992
- ASH1L: IAGP from ClinVar; IAGP from ClinVar PMID:23033978; IAGP from ClinVar PMID:25741868
- ASPM: IAGP from ClinVar; IAGP from ClinVar PMID:12355089; IAGP from ClinVar PMID:14574646; 4 more
- ASS1: IAGP from ClinVar PMID:35433176
- ASXL1: IAGP from ClinVar; IAGP from ClinVar PMID:16412590; IAGP from ClinVar PMID:25741868
- ASXL3: IAGP from ClinVar; IAGP from ClinVar PMID:25741868; IAGP from ClinVar PMID:29628764
- ATAD3A: IAGP from ClinVar; IAGP from ClinVar PMID:25741868; IAGP from ClinVar PMID:33023636
- ATG4C (autophagy related 4C cysteine peptidase): IAGP from ClinVar PMID:25741868
- ATM: IAGP from ClinVar PMID:11889466
- ATN1: IAGP from ClinVar; IAGP from ClinVar PMID:25741868
- ATP13A2: IAGP from ClinVar PMID:16964263; IAGP from ClinVar PMID:25741868
- ATP1A2: IAGP from ClinVar PMID:11439943; IAGP from ClinVar PMID:16088919; IAGP from ClinVar PMID:25741868
- ATP1A3: IAGP from ClinVar; IAGP from ClinVar PMID:15260953; IAGP from ClinVar PMID:22842232; 1 more
- ATP2B2: IAGP from ClinVar PMID:25741868
- ATP2B3: IAGP from ClinVar PMID:25741868
- ATP5F1A: IAGP from ClinVar PMID:23599390
- ATP6AP1: IAGP from ClinVar PMID:28492532
- ATP6V1B2: IAGP from ClinVar PMID:25741868
- ATP7A: IAGP from ClinVar PMID:25741868; IAGP from ClinVar PMID:28492532
- ATP8A2: IAGP from ClinVar; IAGP from ClinVar PMID:25741868; IAGP from ClinVar PMID:28492532
- ATP9A: IAGP from ClinVar PMID:25741868
- ATRX: IAGP from ClinVar; IAGP from ClinVar PMID:10204841; IAGP from ClinVar PMID:10632111; 4 more
- AUTS2: IAGP from ClinVar; IAGP from ClinVar PMID:23332918; IAGP from ClinVar PMID:25205402; 1 more
- B4GALNT1: IAGP from ClinVar PMID:23746551
- B9D1: IAGP from ClinVar PMID:17576681
- B9D2: IAGP from ClinVar PMID:28492532
- BAZ2B: IAGP from ClinVar; IAGP from ClinVar PMID:31999386
- BBS2: IAGP from ClinVar PMID:11285252
- BBS7: EXP from CTD PMID:21937992
- BCKDHA: IAGP from ClinVar PMID:25741868
- BCKDK: IAGP from ClinVar; IAGP from ClinVar PMID:25741868
- BCL11A: IAGP from ClinVar; IAGP from ClinVar PMID:25741868
- BCOR: IAGP from ClinVar; IAGP from ClinVar PMID:25741868
- BCORL1: IAGP from ClinVar PMID:25741868
- BCS1L: IAGP from ClinVar PMID:25741868
- BDNF: EXP from CTD PMID:11357950
- BICD2: IAGP from ClinVar PMID:25741868
- BICRA: IAGP from ClinVar PMID:25741868
- BMP4: IAGP from ClinVar PMID:25741868
- BPTF: IAGP from ClinVar; IAGP from ClinVar PMID:25741868; IAGP from ClinVar PMID:28942966
- BRAF: IAGP from ClinVar PMID:11313766; IAGP from ClinVar PMID:25741868
- BRAT1: IAGP from ClinVar PMID:22279524; IAGP from ClinVar PMID:25741868
- BRF1: IAGP from ClinVar; IAGP from ClinVar PMID:25561519; IAGP from ClinVar PMID:25741868
- BRPF1: IAGP from ClinVar; IAGP from ClinVar PMID:25741868
- BRSK2: IAGP from ClinVar; IAGP from ClinVar PMID:25741868
- BRWD3 (bromodomain and WD repeat domain containing 3): IAGP from ClinVar; IAGP from ClinVar PMID:25741868
- BTD: IAGP from ClinVar PMID:10206677; IAGP from ClinVar PMID:10400129; IAGP from ClinVar PMID:22698809; 1 more
- C12orf57: EXP from CTD PMID:21937992; IAGP from ClinVar PMID:25741868
- C19orf12: IAGP from ClinVar PMID:25741868
- CA8: EXP from CTD PMID:21937992; IAGP from ClinVar PMID:25741868
- CACNA1A (calcium voltage-gated channel subunit alpha1 A): IAGP from ClinVar; IAGP from ClinVar PMID:10371528; IAGP from ClinVar PMID:10987655; 9 more
- CACNA1B: IAGP from ClinVar PMID:25741868
- CACNA1C: IAGP from ClinVar; IAGP from ClinVar PMID:23861362; IAGP from ClinVar PMID:25741868
- CACNA1D: IAGP from ClinVar; IAGP from ClinVar PMID:17576681; IAGP from ClinVar PMID:25741868; 1 more
- CACNA1E: IAGP from ClinVar PMID:25741868
- CACNA1G: EXP from CTD PMID:21937992; IAGP from ClinVar
- CACNA1H: IAGP from ClinVar PMID:25741868
- CACNA1S: IAGP from ClinVar PMID:25741868
- CAD: IAGP from ClinVar PMID:25741868
- CALCA: EXP from CTD PMID:11357950
- CALM1: IAGP from ClinVar PMID:25741868
- CAMK2A: IAGP from ClinVar; IAGP from ClinVar PMID:25741868; IAGP from ClinVar PMID:28135719; 1 more
- CAMK2B: IAGP from ClinVar; IAGP from ClinVar PMID:25741868; IAGP from ClinVar PMID:28492532; 1 more
- CAMK2D: IAGP from ClinVar PMID:25741868
- CAMK2G: IAGP from ClinVar PMID:23033978
- CAMTA1: IAGP from ClinVar; IAGP from ClinVar PMID:25741868
- CAPN10: EXP from CTD PMID:21937992
- CAPZA2: IAGP from ClinVar PMID:25741868; ISS from MouseDO
- CARS1: IAGP from ClinVar PMID:25741868
- CARS2: IAGP from ClinVar PMID:25741868
- CASK: IAGP from ClinVar; IAGP from ClinVar PMID:18414213; IAGP from ClinVar PMID:25741868
- CASP2: EXP from CTD PMID:21937992
- CASR: IAGP PMID:21667241
- CBL: IAGP from ClinVar; IAGP from ClinVar PMID:25741868
- CBS: IAGP from ClinVar PMID:10328723; IAGP from ClinVar PMID:10363126; IAGP from ClinVar PMID:11553052; 1 more
- CC2D1A: IAGP PMID:22023432; IAGP from ClinVar PMID:25741868
- CC2D2A (coiled-coil and C2 domain containing 2A): IAGP from ClinVar PMID:19777577; IAGP PMID:22023432
- CCBE1: EXP from CTD PMID:19935664
- CCDC22: IAGP from ClinVar PMID:25741868
- CCDC82: IAGP from ClinVar; IAGP from ClinVar PMID:25741868
- CCDC88C: IAGP from ClinVar; IAGP from ClinVar PMID:25741868
- CCNA2: EXP from CTD PMID:21937992
- CCND2: IAGP from ClinVar; IAGP from ClinVar PMID:25741868
- CDC42: IAGP from ClinVar; IAGP from ClinVar PMID:25741868
- CDC42BPB: IAGP from ClinVar PMID:25741868
- CDC5L: IAGP from ClinVar PMID:24429398
- CDH15: IAGP from ClinVar PMID:25741868
- CDH2: IAGP from ClinVar PMID:25741868
- CDH23: IAGP from ClinVar PMID:18429043; IAGP from ClinVar PMID:25741868; IAGP from ClinVar PMID:28492532
- CDK13: IAGP from ClinVar PMID:25741868; IAGP from ClinVar PMID:28492532; IAGP PMID:29021403; 1 more
- CDK5RAP2: IAGP from ClinVar; IAGP from ClinVar PMID:25741868; IAGP from ClinVar PMID:28492532
- CDK8: IAGP from ClinVar PMID:25741868
- CDKL5: IAGP from ClinVar; IAGP from ClinVar PMID:18063413; IAGP PMID:25315662
- CELSR1 (cadherin EGF LAG seven-pass G-type receptor 1): IAGP from ClinVar PMID:25741868
- CENPF: IAGP from ClinVar PMID:25741868
- CEP290: IAGP from ClinVar PMID:16909394; IAGP from ClinVar PMID:17576681; IAGP from ClinVar PMID:25741868; 1 more
- CEP85L: IAGP from ClinVar PMID:25741868
- CFAP96: IAGP from ClinVar PMID:12750988
- CFTR: IAGP from ClinVar PMID:12007216; IAGP from ClinVar PMID:15371903
- CHAMP1: IAGP from ClinVar; IAGP from ClinVar PMID:23020937; IAGP from ClinVar PMID:24781758; 2 more
- CHD2: IAGP from ClinVar; IAGP from ClinVar PMID:15988005; IAGP from ClinVar PMID:17576681; 3 more
- CHD3: IAGP from ClinVar; IAGP from ClinVar PMID:25741868
- CHD4: IAGP from ClinVar; IAGP from ClinVar PMID:17576681; IAGP from ClinVar PMID:25741868
- CHD5: IAGP from ClinVar; IAGP from ClinVar PMID:25741868
- CHD7: IAGP from ClinVar PMID:15300250; IAGP from ClinVar PMID:16155193; IAGP from ClinVar PMID:16400610; 2 more
- CHD8: EXP from CTD PMID:30670789; IAGP from ClinVar; IAGP from ClinVar PMID:22495309; 3 more
- CHKB (choline kinase beta): IAGP PMID:21665002
- CHL1: EXP from CTD PMID:12812975
- CHMP1A (charged multivesicular body protein 1A): IAGP from ClinVar PMID:25741868
- CHRNA2: IAGP from ClinVar PMID:25741868; IAGP from ClinVar PMID:28492532
- CHRNA4: IAGP from ClinVar PMID:25741868
- CHRNB2: IAGP from ClinVar PMID:28492532
- CIC: EXP from CTD PMID:21076407; IAGP from ClinVar; IAGP from ClinVar PMID:25741868
- CINP: IAGP from ClinVar PMID:26539891
- CIT: IAGP from ClinVar PMID:25741868
- CLCN1: IAGP from ClinVar PMID:17932099
- CLCN2: IAGP from ClinVar PMID:25741868
- CLCN3: IAGP from ClinVar PMID:25741868
- CLCN4 (Cl-/H+ antiporter 4): IAGP from ClinVar; IAGP from ClinVar PMID:19377476; IAGP from ClinVar PMID:25741868; 1 more
- CLCN7: IAGP from ClinVar PMID:25741868
- CLN3: IAGP from ClinVar; IAGP from ClinVar PMID:25741868
- CLN5: IAGP from ClinVar PMID:18414213; IAGP from ClinVar PMID:25741868
- CLN8: IAGP from ClinVar PMID:25741868
- CLTC: IAGP from ClinVar; IAGP from ClinVar PMID:25741868; IAGP from ClinVar PMID:28492532
- CNDP1: EXP from CTD PMID:4673339
- CNKSR1: EXP from CTD PMID:21937992
- CNKSR2: IAGP from ClinVar; IAGP from ClinVar PMID:25741868
- CNOT1: IAGP from ClinVar PMID:22367759; IAGP from ClinVar PMID:25741868
- CNOT3: IAGP from ClinVar; IAGP from ClinVar PMID:25741868
- CNOT9 (CCR4-NOT transcription complex subunit 9): IAGP from ClinVar PMID:25741868
- CNTN2: IAGP from ClinVar; IAGP from ClinVar PMID:17576681
- CNTNAP2: IAGP from ClinVar PMID:18179895; IAGP from ClinVar PMID:19896112; IAGP from ClinVar PMID:20711234; 1 more
- COG6: IAGP from ClinVar PMID:23606727
- COG8: IAGP from ClinVar PMID:25741868
- COL11A1 (collagen type XI alpha 1 chain): IAGP from ClinVar; IAGP from ClinVar PMID:16199547
- COL11A2: IAGP from ClinVar PMID:25741868
- COL18A1: EXP from CTD PMID:21937992; IAGP from ClinVar PMID:28492532
- COL4A1: IAGP from ClinVar; IAGP from ClinVar PMID:25741868; IAGP from ClinVar PMID:28492532; 2 more
- COL4A2: IAGP from ClinVar; IAGP from ClinVar PMID:25741868; IAGP from ClinVar PMID:33912663
- COL9A1: IAGP from ClinVar PMID:28492532
- COL9A2 (collagen type IX alpha 2 chain): IAGP from ClinVar PMID:25741868
- COQ4: IAGP from ClinVar PMID:25658047
- COQ5: EXP from CTD PMID:21937992
- COQ8A: IAGP from ClinVar PMID:18319072; IAGP from ClinVar PMID:22036850
- COX20: IAGP from ClinVar PMID:25741868
- CPA6: IAGP from ClinVar PMID:25741868
- CPAP: IAGP from ClinVar PMID:15793586
- CPLANE1: IAGP from ClinVar PMID:24178751; IAGP from ClinVar PMID:25741868
- CPS1 (carbamoyl-phosphate synthase 1): IAGP from ClinVar PMID:25741868
- CPT2 (carnitine palmitoyltransferase 2): IAGP from ClinVar PMID:12673791
- CRADD (CARD and death domain containing adaptor protein): IAGP from ClinVar; IAGP from ClinVar PMID:25741868
- CRB1: IAGP from ClinVar PMID:25741868
- CREBBP: IAGP from ClinVar; IAGP from ClinVar PMID:16199547; IAGP from ClinVar PMID:25741868; 1 more
- CSMD1: IAGP from ClinVar PMID:25741868
- CSNK2A1: IAGP from ClinVar PMID:25741868; IAGP from ClinVar PMID:27048600
- CSNK2B: IAGP from ClinVar; IAGP from ClinVar PMID:25741868
- CTBP1: IAGP from ClinVar PMID:25741868
- CTCF: IAGP from ClinVar; IAGP from ClinVar PMID:23746550; IAGP from ClinVar PMID:25741868
- CTDP1: IAGP from ClinVar PMID:25741868
- CTNNB1: IAGP from ClinVar; IAGP from ClinVar PMID:23033978; IAGP from ClinVar PMID:24668549; 1 more
- CTSD (cathepsin D): IAGP from ClinVar PMID:28492532
- CUBN: IAGP from ClinVar; IAGP from ClinVar PMID:25741868
- CUL3: IAGP from ClinVar PMID:25741868
- CUL4B: IAGP from ClinVar; IAGP from ClinVar PMID:17236139; IAGP from ClinVar PMID:25741868; 1 more
- CUL9: IAGP from ClinVar PMID:25741868
- CUX1: IAGP from ClinVar; IAGP from ClinVar PMID:25741868
- CUX2: IAGP from ClinVar PMID:25741868
- CWC27: IAGP from ClinVar PMID:25741868
- CYB5R3: IAGP from ClinVar; IAGP from ClinVar PMID:30167849
- CYFIP2: IAGP from ClinVar PMID:21107423; IAGP from ClinVar PMID:25741868
- CYP21A2: IAGP from ClinVar PMID:12213891
- CYP27A1 (cytochrome P450 family 27 subfamily A member 1): IAGP from ClinVar PMID:11181744
- CYP2U1: IAGP from ClinVar; IAGP from ClinVar PMID:23176821
- DACT3: IAGP from ClinVar PMID:25741868
- DARS1: IAGP from ClinVar; IAGP from ClinVar PMID:28492532
- DARS2: IAGP from ClinVar PMID:16199547
- DBH: ISO PMID:18823370
- DCBLD1: IAGP from ClinVar PMID:24824130
- DCC: EXP from CTD PMID:28250456
- DCHS1: IAGP from ClinVar; IAGP from ClinVar PMID:25741868
- DCX: IAGP from ClinVar; IAGP from ClinVar PMID:11175293; IAGP from ClinVar PMID:11468322; 1 more
- DDC: IAGP from ClinVar PMID:25001633
- DDOST: IAGP from ClinVar PMID:25741868
- DDX17: IAGP from ClinVar PMID:25741868
- DDX3X: IAGP from ClinVar; IAGP from ClinVar PMID:22722829; IAGP from ClinVar PMID:25741868; 2 more
- DDX47: IAGP from ClinVar PMID:25741868
- DEAF1 (DEAF1 transcription factor): EXP from CTD PMID:21076407; IAGP from ClinVar PMID:24668509; IAGP from ClinVar PMID:25741868; 1 more
- DENND5B: IAGP from ClinVar PMID:25741868
- DEPDC5: IAGP from ClinVar; IAGP from ClinVar PMID:23542697; IAGP from ClinVar PMID:25741868; 1 more
- DES: IAGP from ClinVar PMID:17325244
- DHCR7: IAGP from ClinVar PMID:25741868
- DHDDS: IAGP from ClinVar PMID:25741868
- DHX15: IAGP from ClinVar PMID:25741868
- DHX16: IAGP from ClinVar PMID:37664979
- DHX30: IAGP from ClinVar; IAGP from ClinVar PMID:25741868; IAGP from ClinVar PMID:28327206
- DHX34: IAGP from ClinVar; IAGP from ClinVar PMID:25741868
- DHX36: IAGP from ClinVar PMID:25741868
- DHX9: IAGP from ClinVar PMID:25741868
- DIAPH1: IAGP from ClinVar; IAGP from ClinVar PMID:25741868; IAGP from ClinVar PMID:28492532
- DIRAS3: IAGP from ClinVar PMID:25741868
- DISC1: EXP from CTD PMID:20002455
- DLG3: IAGP from ClinVar; IAGP from ClinVar PMID:25741868
- DLG4: IAGP from ClinVar PMID:25741868
- DLL1: IAGP from ClinVar; IAGP from ClinVar PMID:25741868
- DMAP1: IAGP from ClinVar PMID:25741868
- DMD: IAGP PMID:23900271
- DNAH14: IAGP from ClinVar PMID:25741868
- DNAH3: IAGP from ClinVar PMID:25741868
- DNAJC6: IAGP from ClinVar PMID:25741868
- DNM1L (dynamin 1L): IAGP from ClinVar PMID:20696759
- DNMT3A: EXP from CTD PMID:24614070; IAGP from ClinVar; IAGP from ClinVar PMID:25741868; 2 more
- DOCK6: IAGP from ClinVar PMID:25741868
- DOCK7: IAGP from ClinVar PMID:25741868
- DOCK8: EXP from CTD PMID:18060736; IAGP from ClinVar PMID:25741868
- DOK7: IAGP from ClinVar; IAGP from ClinVar PMID:25741868
- DONSON: IAGP from ClinVar PMID:25741868
- DPAGT1: IAGP from ClinVar PMID:22742743
- DPF2: IAGP from ClinVar PMID:25741868
- DPYD: IAGP from ClinVar PMID:10071185
- DRD4: IAGP PMID:22366260
- DSCAM (DS cell adhesion molecule): IAGP from ClinVar; IAGP from ClinVar PMID:25741868; IAGP from ClinVar PMID:28191889
- DSG2: IAGP from ClinVar PMID:25741868
- DYNC1H1: EXP from CTD PMID:21076407; IAGP from ClinVar; IAGP from ClinVar PMID:18466635; 3 more
- DYNC2H1: IAGP from ClinVar PMID:22499340; IAGP from ClinVar PMID:25741868
- DYRK1A: IAGP from ClinVar; IAGP from ClinVar PMID:17576681; IAGP from ClinVar PMID:18414213; 8 more
- EBF3: IAGP from ClinVar PMID:25741868
- EBP: IAGP from ClinVar PMID:25741868
- ECHS1: IAGP from ClinVar; IAGP from ClinVar PMID:25741868
- EEF1A2: IAGP from ClinVar; IAGP from ClinVar PMID:18414213; IAGP from ClinVar PMID:25741868; 1 more
- EEF1B2: EXP from CTD PMID:21937992; IAGP from ClinVar
- EFHC1: IAGP from ClinVar PMID:25741868
- EFL1: IAGP from ClinVar PMID:25741868
- EHMT1: IAGP from ClinVar; IAGP from ClinVar PMID:15805155; IAGP from ClinVar PMID:19264732; 2 more
- EHMT2: IAGP from ClinVar PMID:25741868
- EIF4A3: IAGP PMID:23376982
- ELAC2: IAGP from ClinVar; IAGP from ClinVar PMID:28492532
- ELP2: EXP from CTD PMID:21937992; IAGP from ClinVar; IAGP from ClinVar PMID:21937992; 2 more
- EMC1: IAGP from ClinVar PMID:25741868
- ENTPD1: EXP from CTD PMID:21937992
- EP300: IAGP from ClinVar; IAGP from ClinVar PMID:10700188; IAGP from ClinVar PMID:15706485; 3 more
- EP400: IAGP from ClinVar PMID:25741868
- EPB41L1: IAGP from ClinVar PMID:25741868
- EPHA7: IAGP from ClinVar PMID:15996548
- EPHB4: IAGP from ClinVar PMID:30578106
- EPM2A: IAGP from ClinVar PMID:25741868
- ERCC2: IAGP from ClinVar PMID:11335038
- ERCC4 (ERCC excision repair 4, endonuclease catalytic subunit): IAGP from ClinVar PMID:17183314; IAGP from ClinVar PMID:25741868
- ERCC6: IAGP from ClinVar; IAGP from ClinVar PMID:25741868
- ERCC8: IAGP from ClinVar PMID:25741868
- ERF: IAGP from ClinVar PMID:23354439; IAGP from ClinVar PMID:25741868
- ERGIC3: IAGP from ClinVar PMID:25741868
- ERLIN2: EXP from CTD PMID:21937992
- ETFDH: IAGP from ClinVar PMID:19758981
- EXT1: IAGP from ClinVar PMID:10713884
- EYA1: IAGP from ClinVar PMID:10464653
- EZH1: IAGP from ClinVar PMID:25741868
- EZH2: IAGP from ClinVar; IAGP from ClinVar PMID:17576681
- FA2H: IAGP from ClinVar PMID:20104589; IAGP from ClinVar PMID:20853438
- FAM177A1: IAGP from ClinVar; IAGP from ClinVar PMID:25741868
- FAM47A: IAGP from ClinVar PMID:25741868
- FAR1: IAGP from ClinVar PMID:25741868
- FARS2: IAGP from ClinVar PMID:25741868
- FAS: IAGP from ClinVar PMID:28492532
- FASN: EXP from CTD PMID:21937992
- FAT1: IAGP from ClinVar PMID:25741868
- FBN1: IAGP from ClinVar PMID:24033266
- FBN2: IAGP from ClinVar PMID:28492532
- FBXO11: IAGP from ClinVar; IAGP from ClinVar PMID:25741868
- FBXW4: IAGP from ClinVar PMID:25741868
- FERRY3: IAGP from ClinVar PMID:25741868
- FEZF2: IAGP from ClinVar PMID:25741868
- FGA: IAGP from ClinVar PMID:25741868
- FGD1: IAGP from ClinVar; IAGP from ClinVar PMID:21739585; IAGP from ClinVar PMID:25741868
- FGF13: ISS from MouseDO
- FGFR2: EXP from CTD PMID:16465081; IAGP from ClinVar PMID:10067911; IAGP from ClinVar PMID:10406670; 1 more
- FGFR3: IAGP from ClinVar PMID:10607835; IAGP from ClinVar PMID:10671061; IAGP from ClinVar PMID:28492532
- FGG: IAGP from ClinVar PMID:18549327
- FLNA: IAGP from ClinVar; IAGP from ClinVar PMID:25741868; IAGP from ClinVar PMID:28492532
- FMN2: IAGP from ClinVar PMID:25741868
- FMR1: EXP from CTD PMID:15000256; IAGP from ClinVar; IAGP from ClinVar PMID:25167861; 1 more
- FOLR1 (folate receptor alpha): EXP from CTD PMID:21937992
- FOXD3: IAGP from ClinVar PMID:25741868
- FOXG1: EXP from CTD PMID:18627055; IAGP from ClinVar; IAGP from ClinVar PMID:18414213; 3 more
- FOXO4: IAGP from ClinVar; IAGP from ClinVar PMID:25741868
- FOXP1 (forkhead box P1): IAGP from ClinVar; IAGP from ClinVar PMID:25741868; IAGP from ClinVar PMID:28492532
- FOXP2: IAGP from ClinVar; IAGP from ClinVar PMID:25741868
- FRA10AC1: IAGP from ClinVar PMID:25741868
- FRMD5: IAGP from ClinVar PMID:25741868
- FRMPD4: IAGP from ClinVar; IAGP from ClinVar PMID:25741868
- FRRS1L: IAGP from ClinVar PMID:23056405
- FRY: EXP from CTD PMID:21937992; IAGP from ClinVar PMID:21937992
- FTCD: IAGP from ClinVar PMID:25741868
- FTO: IAGP from ClinVar PMID:28492532
- FTSJ1: IAGP from ClinVar; IAGP from ClinVar PMID:25741868
- FUCA1: IAGP from ClinVar PMID:10094192; IAGP from ClinVar PMID:25741868
- G6PD (glucose-6-phosphate dehydrogenase): IAGP from ClinVar PMID:11499668
- GABBR2: IAGP from ClinVar; IAGP from ClinVar PMID:25741868
- GABRA1: IAGP from ClinVar; IAGP from ClinVar PMID:16718694; IAGP from ClinVar PMID:25741868; 1 more
- GABRB2: IAGP from ClinVar; IAGP from ClinVar PMID:16199547; IAGP from ClinVar PMID:17576681; 6 more
- GABRB3: IAGP from ClinVar PMID:23934111; IAGP from ClinVar PMID:25741868; IAGP from ClinVar PMID:28492532

Identifier: DOID:1059
Synonyms: idiocy; intellectual deficiency; INTELLECTUAL DEVELOPMENTAL DISORDER; Intellectual Development Disorder; intellectual development disorders; Intellectual Disabilities
Parent terms: is a specific developmental disorder; is a Neurobehavioral Manifestations; is a Neurodevelopmental Disorders
Child terms with annotated genes: muscular dystrophy-dystroglycanopathy type B1 (6); Birk-Barel syndrome (2); AGAT deficiency (1); deafness-dystonia-optic neuronopathy syndrome (2); Kahrizi syndrome (1); temtamy preaxial brachydactyly syndrome (1); syndromic intellectual disability (125); non-syndromic intellectual disability (42); spastic ataxia (59); cerebellar ataxia, impaired intellectual development, and dysequilibrium syndrome (4); nonprogressive cerebellar ataxia with mental retardation (6); Baraitser-Winter syndrome (2); Warburg micro syndrome (4); Van Maldergem syndrome (3); MASA syndrome (3); Simpson-Golabi-Behmel syndrome type 1 (5); Ohdo syndrome (4); autosomal dominant intellectual developmental disorder (168); autosomal recessive intellectual developmental disorder (125); hypoparathyroidism-retardation-dysmorphism syndrome (1); microcephaly with or without chorioretinopathy, lymphedema, or mental retardation (1); chromosome 15q13.3 microdeletion syndrome (3); chromosome 15q24 deletion syndrome (1); chromosome 17q11.2 deletion syndrome (2); SATB2-associated syndrome (3); Feingold syndrome (1); EAST syndrome (1); Mowat-Wilson syndrome (1); Pitt-Hopkins syndrome (4); Ritscher-Schinzel syndrome 2 (2); dicarboxylic aminoaciduria (1); cerebral cavernous malformation 2 (1); cerebral cavernous malformation 3 (1); Brunner syndrome (1); cleft lip-palate-ectodermal dysplasia syndrome (1); developmental and epileptic encephalopathy 9 (3); hypotonia-cystinuria syndrome (4); ZTTK syndrome (1); congenital disorder of deglycosylation 2 (1); CASGID syndrome (1); proximal renal tubular acidosis-ocular anomaly syndrome (1); Seckel syndrome 4 (1); autosomal recessive cutis laxa type III (2); brachycephaly, trichomegaly, and developmental delay (1); Yoon-Bellen neurodevelopmental syndrome (1); Parkinson's disease 25 (1); Schinzel-Giedion syndrome (1); chromosome 16p11.2 deletion syndrome, 593-kb (1); intellectual disability and myopathy syndrome (1); Guillouet-Gordon syndrome (1); autosomal recessive spinocerebellar ataxia 12 (1); multiple congenital anomalies-hypotonia-seizures syndrome 3 (1); Marinesco-Sjogren syndrome (2); mandibulofacial dysostosis, Guion-Almeida type (1); congenital muscular dystrophy with cataracts and intellectual disability (1); megalencephalic leukoencephalopathy with subcortical cysts 2B (1); spondyloepimetaphyseal dysplasia, Genevieve-type (1); Kleefstra syndrome (14); alopecia-mental retardation syndrome (3); mosaic variegated aneuploidy syndrome (7)
